# acrosomal vesicle

Organism: Xenopus tropicalis
Source: Gene Ontology annotations
Aspect: cellular component
Evidence codes: IBA biological aspect of ancestor; IEA electronic annotation; ISS sequence or structural similarity

A structure in the head of a spermatozoon that contains acid hydrolases, and is concerned with the breakdown of the outer membrane of the ovum during fertilization. It lies just beneath the plasma membrane and is derived from the lysosome.

Genes annotated directly (2):
- acrbp (acrosin binding protein, gene 1): located in, IEA | is active in, IBA
- ift20 (intraflagellar transport 20): located in, ISS; IEA

Genes annotated directly: located in, IEA (11):
- acrbpl (acrosin binding protein like gene 1)
- acrbpl.2 (acrosin-binding protein, gene 2)
- acrbpl.3 (acrosin-binding protein, gene 3)
- dld (dihydrolipoamide dehydrogenase)
- golga1 (golgin A1)
- morn3 (MORN repeat containing 3)
- rab2a (RAB2A, member RAS oncogene family)
- rab2b (rab2b, member RAS oncogene family)
- racgap1 (Rac GTPase activating protein 1)
- scnn1a (sodium channel, non voltage gated 1 alpha subunit)
- zpbp2 (zona pellucida binding protein 2)

Genes annotated directly: is active in, IBA (5):
spam1, trim36, iqub, enkur, spaca9

Identifier: GO:0001669
Synonyms: acrosomal granule; acrosome
Parent terms: is a secretory granule
